CD4-positive or CD8-positive alpha-beta T cell lineage commitment
Homo sapiens, miEAA, miRPathDB GO Biological process mature

microRNAs (10):
hsa-miR-223-3p, hsa-miR-125a-5p, hsa-miR-224-5p, hsa-miR-200c-3p, hsa-miR-148a-3p, hsa-miR-29b-3p, hsa-miR-135a-5p, hsa-miR-196b-5p, hsa-miR-125b-5p, hsa-miR-451a
